GO term: blood microparticle
Species: Xenopus tropicalis
Database: Gene Ontology annotations
Description: A phospholipid microvesicle that is derived from any of several cell types, such as platelets, blood cells, endothelial cells, or others, and contains membrane receptors as well as other proteins characteristic of the parental cell. Microparticles are heterogeneous in size, and are characterized as microvesicles free of nucleic acids.
Identifier: GO:0072562
Synonyms: cell membrane microparticle
Parent terms: is a cellular anatomical structure; part of extracellular region
Aspect: cellular component
Evidence codes: IBA biological aspect of ancestor

Genes annotated directly (2):
- c1r (complement C1r): is active in, IBA
- c1rl (complement C1r-A subcomponent-like): is active in, IBA
